# FAM57A

Organism: Homo sapiens
Source: miEAA, miRTarBase mature

microRNAs (20):
- hsa-let-7b-5p
- hsa-miR-1-3p
- hsa-miR-106b-5p
- hsa-miR-1179
- hsa-miR-124-3p
- hsa-miR-17-5p
- hsa-miR-186-5p
- hsa-miR-20a-5p
- hsa-miR-20b-5p
- hsa-miR-2276-5p
- hsa-miR-329-3p
- hsa-miR-362-3p
- hsa-miR-377-3p
- hsa-miR-449c-3p
- hsa-miR-519d-3p
- hsa-miR-6728-3p
- hsa-miR-8086
- hsa-miR-8485
- hsa-miR-93-5p
- hsa-miR-98-5p
